SAFB (scaffold attachment factor B)
Homo sapiens, ChEA3 tissue library, pancreas

Content: genes co-expressed with the factor in samples of this tissue

Co-expressed genes (300):
ZFAND3, HNRNPM, GATAD2A, POM121, SF3B2, KDM6B, CIZ1, HNRNPD, ZMIZ1, PRKACA, CHMP4B, AC005943.2, RAPGEF1, QRICH1, EWSR1, IQSEC1, DUSP8, SF1, FOXP4, PHF2, GSE1, DLGAP4, BRD1, H1-10, JUND,
CCAR2, STK40, HIRA, HNRNPUL1, CBFA2T3, PCBP2, ZNF853, WHRN, CAMK2N2, ARHGAP17, PCBP1, POM121C, CSNK1D, SGTA, UBXN6, SFPQ, RERE, FAM117A, FOXJ3, RANBP3, RBM33, ZER1, MEF2D, TRAF3, YTHDF1,
R3HDM4, ZNF592, GIT1, PRRC2B, NYAP1, CREBBP, SCAF4, RP11-603B24.2, GTF2F1, ZNF362, FUBP3, FBXL16, ZCCHC3, ARHGEF7, ZNF358, PIAS4, ADD1, CCNK, ILF3, RAB11B, SP2, DDX42, BCL2L2-PABPN1, WBP11, MAPKAPK2,
AP3D1, SAFB2, PHC2, PLPPR2, ARF1, BSG, SSBP3, FBRS, SIN3A, ATP6V0C, MED26, SF3A1, FURIN, PROSER1, FAM219A, HNRNPA0, BCL7B, MSL1, USF2, MBD2, SEC16A, IRF2BP1, PLEKHM2, GRAP, CCDC97,
KHSRP, AUTS2, CNOT3, MAML1, ZFTA, BCOR, WDR45B, EP400, UBE2R2, CDK5R2, BAZ2A, MARK4, KLF3, AKIRIN2, MIDN, LSM14B, ZNF777, REPIN1, UPF1, SETD1A, BRD2, EFCC1, TENT4A, NUCLEOLIN, PPP4R3A,
HNRNPU, RBM15B, BCL2L11, JARID2, NOP53, BRD3, WDR26, KCNH2, BCL9, CHERP, EEF2, VPS37D, MDC1, FAM53B, ELL, SEZ6L2, FBXO7, DUSP8P5, PLD3, PPP1R3F, CTDNEP1, CAMSAP3, BX842568.4, PTBP1, RALY,
UBE2Q1, PPP6R1, SH3BP5, WAC, FRAT1, FOXA2, KHDRBS1, HNRNPDL, RAB5C, PTP4A3, FUS, GSK3A, CRTC3, WNK1, NCOA5, LSM14A, ABHD8, DVL3, RAVER1, TLE5, NCK2, BRD4, ZCCHC14, ZC3H7A, SMC3,
CLPTM1, EPS15L1, TESK1, MRGPRE, IRF2BPL, SRRT, CRTC2, HNRNPUL2-BSCL2, YY1AP1, FAM171A2, MTSS2, PHF8, VGF, GNB1, SAP30L, GRIK5, NACAD, ABL1, ZFP36L2, CELF3, PCIF1, FAM168B, FUT5, GNB2, BRPF3,
GAB2, ZBTB45, YTHDC1, RP11-40A7.2, ZNF467, HECA, SCRT1, IRF2BP2, LMO2, VPS37C, UBP1, CDC14A, ANP32B, FBXO11, CFAP184, SOX18, FOXJ2, ZNF384, KDM3A, NKX6-1, KLC2, RNPS1, KLF13, RP1-172N19.1, RHOA,
HNRNPK, TNIP2, TSHZ1, DOT1L, SELENON, DDX5, TGFBRAP1, AGO4, WIZ, CYTH1, APLP1, UBTF, SPPL3, GPBAR1, AC002310.11, NFATC2, PRR14, RNF38, FBRSL1, RNF208, ADGRL1, FOXO6, WASHC2C, FBXL14, GLIS2,
MRFAP1, PHF1, VWA5B2, CCAR1, MLLT1, CTDP1, KAT6A, WASF3, SH3GL1, STRN4, SMAP2, CCDC92, MSI1, ZNF318, KIF1A, MYSM1, PRR36, RP4-669L17.8, ARHGDIA, EIF4H, AC104532.2, RBM38, DMTN, DAP, PNRC1,
POLR2A, BAHD1, NRF1, RAB7A, MCM3AP, WDR37, RPS27, SERTAD2, WFS1, TADA2B, RBM17, PTPRA, SZRD1, SYNGAP1, DLG4, LRRFIP2, HNRNPR, U2AF1, SOS1, TLE3, RUBCNL, ARPC4-TTLL3, DIDO1, MED13L, GPRIN1
